Set: Mitochondrial iron-sulfur cluster biogenesis
Species: Homo sapiens
Database: Harmonizome dataset Reactome Pathways
Link: http://www.reactome.org/PathwayBrowser/#/R-HSA-1362409
Set type: pathway
Association: protein-pathway associations from curated pathways
Measurement: association by literature curation

Genes (9):
SLC25A28, FDX2, FDX1, FDXR, SLC25A37, FXN, LYRM4, NFS1, ISCU
